# adrenoleukodystrophy

Organism: Danio rerio
Source: Alliance of Genome Resources disease annotations
Evidence codes: IEA electronic annotation; TAS traceable author statement

A leukodystrophy that disrupts the breakdown of very-long-chain fatty acids resulting in progressive brain damage, failure of the adrenal glands and eventually death.

Associated genes (11):
- abcd1 (ATP binding cassette subfamily D member 1): implicated, TAS (zc92) PMID:33690217; TAS (sa509) PMID:28911205; TAS (sa509) PMID:33690217 | implicated via orthology, IEA based on ABCD1 (Hsa); IEA based on ABCD1 (Hsa), Abcd1 (Dme), Abcd1 (Mmu), PXA1 (Sce), PXA2 (Sce
- abcd3a (ATP binding cassette subfamily D member 3a): implicated via orthology, IEA based on PXA1 (Sce)
- abcd3b (ATP binding cassette subfamily D member 3b): implicated via orthology, IEA based on PXA1 (Sce)
- acsbg1 (acyl-CoA synthetase bubblegum family member 1): implicated via orthology, IEA based on Acsbg1 (Mmu) | marker via orthology, IEA based on ACSBG1 (Hsa)
- acsbg2 (acyl-CoA synthetase bubblegum family member 2): implicated via orthology, IEA based on bgm (Dme), hll (Dme)
- elovl1a (ELOVL fatty acid elongase 1a): implicated via orthology, IEA based on Elovl7 (Dme)
- elovl1b (ELOVL fatty acid elongase 1b): implicated via orthology, IEA based on Elovl7 (Dme)
- elovl7a (ELOVL fatty acid elongase 7a): implicated via orthology, IEA based on Elovl7 (Dme)
- elovl7b (ELOVL fatty acid elongase 7b): implicated via orthology, IEA based on Elovl7 (Dme)
- mmp2 (matrix metallopeptidase 2): marker via orthology, IEA based on MMP2 (Hsa)
- mmp9 (matrix metallopeptidase 9): marker via orthology, IEA based on MMP9 (Hsa)

Further genes annotated to more specific terms (2):
acox1, pex5

Identifier: DOID:10588
Synonyms: Addison disease and cerebral sclerosis; ALD; ALD (adrenoleukodystrophy); Bronze Schilder disease; diffuse sclerosis; Encephalitis periaxialis concentrica
Parent terms: is a X-linked recessive disease; is a leukodystrophy; is a Metabolic Brain Diseases, Inborn; is a X-Linked Intellectual Developmental Disorders; is a Adrenal Insufficiency; is a peroxisomal disease
Child terms with annotated genes: peroxisomal acyl-CoA oxidase deficiency (1); peroxisome biogenesis disorder 2B (1)
